Legionellosis
Homo sapiens, Enrichr library Rare Diseases AutoRIF ARCHS4 Predictions

Set type: genes associated with a disease
Resource: https://amp.pharm.mssm.edu/geneshot/

Genes (200):
ACSL1, ADA2, ADAM8, ADGRE2, ADGRE5, ADORA2A, ALOX5, AMPD3, AOAH, AP5B1, APOBR, AQP9, ARAP1, ARHGAP27, ARHGAP30, ARRB2, BCL3, C3AR1, C5AR1, CASP4, CASP5, CCR1, CCR5, CCRL2, CD14,
CD163, CD274, CD4, CD53, CD68, CEBPB, CFP, CHST15, CLEC4E, CREG1, CSF1R, CSF2RB, CTSH, CTSS, CTSZ, CYBA, CYBB, CYTH1, CYTH4, DHX58, DOCK2, DOK3, EFHD2, EHBP1L1, EHD1,
ELF4, ELL, EMILIN2, FCER1G, FCGRT, FERMT3, FGR, FMNL1, GBP2, GMIP, GNAI2, GPR84, GPSM3, GRAMD1A, GRN, HCK, HCLS1, HELZ2, HK3, HLA-A, HLA-B, HLA-DRB1, HLA-E, ICAM1, IFI30,
IFNGR2, IL10RA, IL17RA, IL1RN, IL6R, IRF1, IRF5, IRF7, ITGAX, LAP3, LAPTM5, LCP1, LCP2, LGALS9, LILRA6, LILRB1, LILRB2, LILRB3, LILRB4, LITAF, LRRC25, LSP1, LYN, MAN2B1, MAP2K3,
MAPKAPK2, MGAT1, MOB3C, MPEG1, MSC, MX2, MYD88, MYO1F, MYO1G, MYO9B, NADK, NCF1, NCF1B, NCF1C, NCF2, NCF4, NCKAP1L, NFAM1, NFKB1, NFKB2, NFKBIE, NINJ1, NOD2, NPL, OAS1,
OAS2, OGFR, OSCAR, PARP10, PARP12, PARP14, PFKFB3, PIK3AP1, PIK3R5, PILRA, PIM3, PLAUR, PLBD1, PLCB2, PLEK, PLEKHO1, PLEKHO2, PPM1M, PPP1R18, PRKCD, PSAP, PTAFR, PTPN6, RASSF5, RELB,
RELT, RHOG, RIN3, RNF149, RNF19B, RPS6KA1, SBNO2, SECTM1, SH3BP1, SHKBP1, SIGLEC1, SIGLEC9, SIRPA, SLAMF7, SLC15A3, SLC2A6, SLC43A2, SMAP2, SPI1, SQOR, STAT6, STK40, STX11, STXBP2, TAP1,
TBXAS1, TCIRG1, TGFB1, THEMIS2, TICAM1, TLR2, TLR4, TLR8, TMEM127, TNFAIP2, TNFRSF14, TNFRSF1B, TNFSF13, TNIP1, TOM1, TRAF1, TRIM25, TYMP, TYROBP, UNC93B1, VASP, VAV1, VSIR, WAS, ZC3H12A
